GO term: cellular detoxification of aldehyde
Species: Gallus gallus
Database: Gene Ontology annotations
Description: Any process carried out at the cellular level that reduces or removes the toxicity of an aldehyde. These may include transport of aldehydes away from sensitive areas and to compartments or complexes whose purpose is sequestration of the toxic substance.
Identifier: GO:0110095
Parent terms: is a cellular detoxification; part of cellular response to aldehyde
Child terms with annotated genes: formaldehyde catabolic process (1); cellular detoxification of methylglyoxal (5)
Aspect: biological process
Evidence codes: IBA biological aspect of ancestor; IEA electronic annotation; ISS sequence or structural similarity

Genes annotated directly (5):
- ALDH2 (aldehyde dehydrogenase 2 family member): involved in, IBA; IEA
- RDH11 (retinol dehydrogenase 11 (all-trans/9-cis/11-cis)): involved in, IEA
- AKR1A1 (aldo-keto reductase family 1 member A1): involved in, IEA; ISS
- PARK7 (Parkinsonism associated deglycase): involved in, IEA
- ALDH1A1 (aldehyde dehydrogenase 1 family member A1): involved in, IEA; ISS

Further genes annotated to more specific terms (5):
PDDC1, ESD, PNKD, HAGHL, HAGH
